# MHH-ES-1

Organism: Homo sapiens
Source: Enrichr library DepMap WG CRISPR Screens Sanger CellLines 2019
Set type: genes whose CRISPR knockout reduces the fitness of a cancer cell line
Resource: https://depmap.org/

Genes (509):
TAF2, KRTAP12-4, VCX2, CEP55, FBLIM1, TAF8, MBTPS1, SRF, FUBP1, HNRNPM, LIG1, ARL4A, RNF103-CHMP3, METTL3, DDA1, GNG5, SLC30A9, RTEL1, CXXC1, ARHGAP24, REXO2, GTF3C5, E4F1, VMA12, PRAC1,
RNF168, CCAR1, GLRX, EP400, FLI1, DICER1, MRPS18A, FLII, AJM1, RAD9A, ABRAXAS1, CWF19L2, PDCD5, MRPS6, ESCO2, NOP9, GEMIN2, CYB5R4, CLASRP, FOXM1, RTCB, SINHCAF, YLPM1, TRIM8, UQCRH,
PELO, SSBP1, MED26, ZRANB2, TUBG2, SAMD9L, COX6B1, NOC3L, PA2G4, ATP5F1B, SMG7, DIAPH3, TPI1, CASTOR3P, WDR55, ADH5, FXN, PIK3R4, MRPS25, YWHAZ, SOD2, KRTAP4-4, ATP5PB, PIGY, DNLZ,
LENG8, MRPL51, DNAJA1, RRP36, KDM8, OSTC, TEDC1, CCDC12, RSPH9, HIGD2A, MIS18BP1, DCP2, SFSWAP, EEF1G, MTIF2, MPHOSPH6, PTMA, PSMD8, ACSL3, INTS5, H2BC17, TSEN2, UBE4B, GPATCH1, COQ2,
ZNF705D, SRPRB, H3C15, BPTF, PRAMEF7, ZC3H18, WDR59, ZC3H13, CELSR2, EIF4H, NOL11, IGLON5, CENPO, NAE1, ATP5PF, CENPQ, EIF4G1, SUPT4H1, SNAPIN, ZNRD2, TOMM20, RPUSD4, PTPA, NAF1, TAMM41,
CMC1, XRCC3, ANAPC15, ZNF285, HSCB, HIKESHI, SNRNP48, GNB1L, CENPS-CORT, CENPP, WAC, UBE2N, DHPS, POLR1D, NOP53, RBM10, PLA2R1, H2BC18, ZC3H3, NUDCD3, MIOS, PRB1, TRAPPC13, UCHL5, MRPL24,
UBA3, RBM48, ARFRP1, ANLN, MTRF1L, CDCA5, MAD2L1BP, ETV6, KANSL1, RAB1B, RARS2, OIP5, IGF1R, MCTS1, MED12, LCE2B, RWDD4, ZNF143, UROD, METAP2, CYCS, LAGE3, WDR24, SPRR1B, VRK1,
CFAP20, NELFA, YEATS4, RAP1B, YARS2, TSEN34, POLR1E, CTU2, TRIM48, YY1, WNT6, DYNLL1, THAP11, TTF2, FEN1, GTF3C4, MOCS3, FAM168A, NDUFB4, USP36, ALG10B, PITRM1, KRT81, GLE1, NSMCE2,
PNKP, FAM91A1, RNF4, NELFE, VEZT, TIMM17A, RNF216, MRPS31, CD8B, SKA3, TXNRD1, PTPMT1, TIMM29, EEF2KMT, KLRC2, CDIPT, SRP72, FNBP4, MRPL37, ZEB2, MOB4, LLPH, NDUFAB1, RCC1L, DDX11,
NSMCE3, GPX4, TRMT6, ASCC3, CDK4, ZFC3H1, MRPS34, RMI1, AIRIM, SVBP, SAR1A, TAF5, NDUFAF4, TUBE1, PSTK, SEPHS2, PAF1, PAXBP1, MCL1, NACA, ELOF1, SARS2, BCL11B, DEAF1, H2AC20,
GPHRA, LRRC39, GPHRB, MRPS17, TPRKB, CDK12, ASH2L, DPY30, C19orf53, UPK3BL1, NAA25, MRPL38, MCPH1, MRPL35, MARS2, H2AC18, VMA22, GLRX3, CENATAC, TEFM, CTU1, MRPL45, CSTF1, ELP2, PPP4R2,
RNF40, COPS3, EXOSC1, NBAS, GOT2, SNRPA, DNAJC19, RTTN, ATP5F1C, KIF14, MAU2, HSPD1, RPL26L1, TFB2M, SERBP1, FAR2, CDAN1, HMGB3, NXT1, SPMIP10, GABPB1, SSX1, ZNHIT1, ADAT3, DDX51,
GTF3C3, EIF1AY, PPIE, GCSH, USE1, CUL1, LRPPRC, RICTOR, SUGT1, NDUFAF2, PGK1, RPN2, HS6ST1, ARHGAP21, AP1S2, DNAAF10, RDM1, HSD17B10, SEPSECS, PTMS, TMEM242, PFN1, MRPL41, NUP58, STT3A,
GPI, CWC25, PERP, ATP5PO, ACIN1, TIMM22, SART1, PRDX3, STIL, NIPBL, STAG1, ALG13, EIF4G2, DAP, NFYB, COG1, MNAT1, KRTAP5-3, MED19, MBTPS2, MMS19, TRIM37, OLA1, H2BC26, MRPL23,
METTL15, MRPL16, BRCA2, AHNAK, METTL5, CBX3, XRCC2, SASS6, ENAH, PIK3C3, MRPL57, CENPT, OSBP, SHQ1, NMT1, ZNF236, STRADB, PPIL1, POLR1G, CITED2, URM1, USP7, METAP1, FDXR, UBE2S,
HUS1, CIP2A, XRN1, IPO7, DPPA3, SLC25A33, VDAC2, MRPS33, HUWE1, FAM204A, H2AZ1, SMS, SLC25A38, ARPC3, DPAGT1, FNTB, USP8, COIL, MRPS35, TRIM28, TBCC, TSEN54, HSP90AB1, ABHD17A, NAMPT,
KRTAP5-5, NPHP3, KRTAP4-7, DHX33, GLRX5, PGAM1, CCNL1, CEPT1, XAGE3, RALBP1, VPS72, NSMCE1, ZMAT5, FCGR1A, COX19, RAD51B, MIS18A, DNAJB6, VCX, NOLC1, FECH, ZNHIT3, NDOR1, RANBP1, GAPDH,
LIMS4, TRA2B, BAP1, KIAA2013, TELO2, PRP4K, DHX35, NOC4L, PSMG1, PDCD6IP, MTPAP, UBAP2L, THG1L, HSP90B1, PRPF39, PGS1, CCDC174, MIX23, APEX2, SSX5, NFE2L3, TRIM49, CCDC86, COG3, EIF4E2,
ORC5, CRIPTO, MRPL47, CCP110, EDC4, POU5F1, NBPF4, BTAF1, PARL, CNOT1, HNRNPF, ARF1, TTF1, PRKRIP1, TYRO3, PDCL, NSMCE4A, VHL, SNRPC, CD3D, IMMT, RPN1, NOP2, DROSHA, FASN,
MED15, FURIN, ACTR1A, DOHH, LTF, CHCHD3, GTF2IRD2B, DDX55, NGLY1, TMEM230, AARS2, ORC3, KRTAP10-4, GFER, TFAM, ATP5MGL, PFDN1, TTC14, ZNF273, NCF1, TTC4, FAM86C1P, MED29, BARD1, GTF2H2,
AK2, TRAIP, SLC25A5, AIFM1, CDIN1, TRMT10C, BAK1, PPP1R14B, MLST8
